# positive regulation of CD86 production (GO:0150142)

Organism: Homo sapiens
Source: miEAA, GO Annotations indirect mature

microRNAs (1):
hsa-miR-335-5p
